demethylase activity
Mus musculus, Gene Ontology annotations

Catalysis of the removal of a methyl group from a substrate.

Identifier: GO:0032451
Parent terms: is a catalytic activity
Child terms with annotated genes: sterol 14-demethylase activity (1); DNA demethylase activity (5); oxidative RNA demethylase activity (8); protein demethylase activity (30)
Aspect: molecular function
Evidence codes: IBA biological aspect of ancestor; IEA electronic annotation; ISO sequence orthology; ISS sequence or structural similarity

Genes annotated directly (4):
- Cyp1a1 (cytochrome P450, family 1, subfamily a, polypeptide 1): enables, ISO; IEA
- Mmachc (methylmalonic aciduria cblC type, with homocystinuria): enables, ISS; IBA; IEA; ISO
- Cyp1a2 (cytochrome P450, family 1, subfamily a, polypeptide 2): enables, IEA; ISO
- Alkbh4 (alkB homolog 4, lysine demethylase): enables, IBA; IEA

Genes annotated directly: enables, ISO (4):
Cyp3a44 Cyp3a41a Cyp3a16 Cyp3a11

Further genes annotated to more specific terms (39):
Alkbh1, Alkbh2, Alkbh3, Alkbh5, Alkbh7, Cyp51, Fto, Hr, Jmjd1c, Jmjd6, Kdm1a, Kdm1b, Kdm2a, Kdm2b, Kdm3a, Kdm3b, Kdm4a, Kdm4b, Kdm4c, Kdm4d, Kdm5a, Kdm5b, Kdm5c, Kdm5d, Kdm6a,
Kdm6b, Kdm7a, Kdm8, Mettl3, Mettl4, Phf2, Phf8, Rad23a, Rad23b, Riox1, Riox2, Rsbn1, Rsbn1l, Uty
